Kinase: MAP2K3 (mitogen-activated protein kinase kinase 3)
Organism: Homo sapiens
Source: KEA3, PhosD.All library
Content: substrates predicted by PhosD

Predicted substrates (71):
MAP2K2, MAPK1, IRAK1, PRKCD, INSR, PKN1, LCK, LIMK1, MAP2K1, PRP4K, MAP3K1, CSNK2A2, ALK, MAPKAPK5, RPS6KA3, MAPKAPK3, AKT1, MAP2K7, SRPK3, RPS6KA4, MAP2K6, TAOK2, MAPK12, CILK1, CSNK2A1,
IKBKB, PLK3, RPS6KB1, DAPK1, EGFR, RPS6KA1, RYK, PAK6, NTRK3, KSR1, MAP2K4, GSK3B, MAPKAPK2, LRRK2, KSR2, CAMKK2, MAP3K5, PRKCE, RAF1, MAP2K3, MAP3K2, MAPK8, MAP3K4, TGFBR1, TNIK,
SRPK1, MAPK15, BRAF, RET, MAP3K10, PRKCZ, ATM, MKNK2, MAP3K3, MAPK3, STK39, MAPK14, MAPK11, DYRK1B, MKNK1, RPS6KA5, MAP3K7, RPS6KA2, PAK2, NEK2, EEF2K
